leukodystrophy, hypomyelinating, 15
Homo sapiens, GenCC gene-disease validity submissions

Identifier: MONDO:0054782

Genes (1):
- EPRS1 (glutamyl-prolyl-tRNA synthetase 1): strong (autosomal recessive, Labcorp Genetics (formerly Invitae)) PMID:29576217; strong (autosomal recessive, G2P) PMID:29576217; strong (autosomal recessive, PanelApp Australia) PMID:29576217; definitive (autosomal recessive, ClinGen) PMID:29576217 PMID:32644155
